Gene list: Multiple Sclerosis, Chronic Progressive
Species: Homo sapiens
Database: Harmonizome dataset DisGeNET Gene-Disease Associations
Link: https://www.disgenet.org/browser/0/1/0/C0393665
Set type: disease
Association: gene-disease associations curated from genetic association studies
Measurement: genetic association by data aggregation from genome-wide association and other genetic association studies

Genes (8):
- CD8A (CD8 subunit alpha)
- CTLA4 (cytotoxic T-lymphocyte associated protein 4)
- HLA-DQA1 (major histocompatibility complex, class II, DQ alpha 1)
- IL10 (interleukin 10)
- MBP (myelin basic protein)
- MMP9 (matrix metallopeptidase 9)
- MX1 (MX dynamin like GTPase 1)
- PLP1 (proteolipid protein 1)
